Set: SHC3
Species: Homo sapiens
Database: Harmonizome dataset Pathway Commons Protein-Protein Interactions
Description: SHC (Src homology 2 domain containing) transforming protein 3.  (NCBI Entrez Gene Database, 53358)
Link: http://www.ncbi.nlm.nih.gov/gene/53358
Set type: interacting protein
Association: protein-protein associations from low-throughput or high-throughput protein-protein interaction data
Measurement: association by data aggregation

Genes (53):
ERBB3 PRKCA AXL NTRK2 PRKCG PDGFRB RERG MRAS MAPK3 KRAS PRKCZ BDNF PRKD3 PRKCB AR MAPK1 PRKCE ERBB2 MET RAB11B KIT ALK PDGFB FLT4 EGFR
PRKCQ SH3GL3 NGF PRKCD SPRY3 RRAS AKT3 RRAS2 GAB1 APP PRKD2 AKT2 RET SPRY1 AKT1 ARHGAP32 PDGFRA SRC PRKCI GRB2 PRKCH PRKD1 HRAS NTRK1 SPRY4
SPRY2 NRAS PDGFA
